# endocytosis

Organism: Homo sapiens
Source: Gene Ontology annotations
Aspect: biological process
Further genes annotated only to more specific terms: 301
Evidence codes: IBA biological aspect of ancestor; IDA direct assay; IEA electronic annotation; IGI genetic interaction; IMP mutant phenotype; ISS sequence or structural similarity; NAS non-traceable author statement; TAS traceable author statement

A cellular process in which cells take up external materials or membrane constituents by the invagination of a part of the plasma membrane to form a new membrane-bounded vesicle.

Genes annotated directly (49):
- AMPH (amphiphysin): involved in, TAS PMID:9182667
- AP2A1 (adaptor related protein complex 2 subunit alpha 1): involved in, NAS PMID:12036598
- ATP6V1H (ATPase H+ transporting V1 subunit H): involved in, IDA PMID:12032142
- BIN1 (bridging integrator 1): involved in, TAS PMID:23399914; TAS (occurs in neuron) PMID:25051234; IEA
- C9orf72 (C9orf72-SMCR8 complex subunit): involved in, IMP PMID:24549040; IBA
- CAV3 (caveolin 3): involved in, ISS (occurs in cell of skeletal muscle)
- CD44 (CD44 molecule (IN blood group)): acts upstream of or within positive effect, IMP (has input hyaluronic acid) PMID:16945930
- CREG1 (cellular repressor of E1A stimulated genes 1): acts upstream of or within, IMP PMID:33966596
- CYTH2 (cytohesin 2): involved in, TAS PMID:9417041
- DENND1A (DENN domain containing 1A): involved in, IMP PMID:20937701; IBA
- DNER (delta/notch like EGF repeat containing): involved in, NAS PMID:11950833
- DNM1 (dynamin 1): involved in, TAS PMID:16648839; IMP PMID:19706678
- DNM2 (dynamin 2): involved in, NAS PMID:10101292; NAS PMID:11583995; IDA PMID:33713620; IEA
- DPYSL2 (dihydropyrimidinase like 2): involved in, IMP PMID:20801876
- EEA1 (early endosome antigen 1): involved in, IMP PMID:21081650; IBA
- EHD1 (EH domain containing 1): involved in, IMP PMID:20801876; IBA
- EPN1 (epsin 1): involved in, TAS PMID:9723620
- EPS15 (epidermal growth factor receptor pathway substrate 15): involved in, IBA; IEA
- HOOK2 (hook microtubule tethering protein 2): involved in, TAS PMID:9927460
- INPPL1 (inositol polyphosphate phosphatase like 1): involved in, IMP PMID:15668240
- LDLR (low density lipoprotein receptor): involved in, TAS PMID:12671190
- LRP12 (LDL receptor related protein 12): involved in, NAS PMID:12809483
- LRP2 (LDL receptor related protein 2): involved in, TAS PMID:7768901
- LRP8 (LDL receptor related protein 8): involved in, IDA PMID:8626535; IEA
- LRRK2 (leucine rich repeat kinase 2): involved in, IGI with UniProtKB:P34216, UniProtKB:P39013 (part of cellular response to hydrogen peroxide) PMID:24576675; IMP PMID:24576675
- MICALL1 (MICAL like 1): involved in, IMP PMID:20801876
- MYO1E (myosin IE): involved in, IMP PMID:17257598; IBA
- MYO6 (myosin VI): involved in, IMP PMID:15247260; ISS; IBA; IEA
- NECAP2 (NECAP endocytosis associated 2): involved in, IEA; ISS
- PICALM (phosphatidylinositol binding clathrin assembly protein): involved in, IDA PMID:22118466; IEA
- PIK3C2A (phosphatidylinositol-4-phosphate 3-kinase catalytic subunit type 2 alpha): involved in, IMP PMID:21081650
- RAB1A (RAB1A, member RAS oncogene family): involved in, IMP PMID:21303926
- RAB22A (RAB22A, member RAS oncogene family): involved in, IDA PMID:11870209
- RAB5A (RAB5A, member RAS oncogene family): involved in, IDA PMID:15378032; IDA PMID:16086013; TAS PMID:8521472; IBA
- RAB5B (RAB5B, member RAS oncogene family): involved in, IDA PMID:16086013; IBA
- RAB5C (RAB5C, member RAS oncogene family): involved in, IDA PMID:16086013; IBA
- RAB7A (RAB7A, member RAS oncogene family): involved in, TAS PMID:2115402
- RABEP1 (rabaptin, RAB GTPase binding effector protein 1): involved in, TAS PMID:8521472; IEA
- RIN3 (Ras and Rab interactor 3): involved in, NAS PMID:11733506
- SCARA5 (scavenger receptor class A member 5): involved in, ISS; IBA; IEA
- SNX18 (sorting nexin 18): involved in, IDA PMID:20427313; IMP PMID:22718350; IBA
- SNX33 (sorting nexin 33): involved in, IMP PMID:22718350; IEA; IBA
- SNX9 (sorting nexin 9): involved in, IMP PMID:22718350; IEA; IBA
- SORT1 (sortilin 1): involved in, IDA PMID:10085125; IDA PMID:11331584; IDA PMID:21092856; IBA
- STEAP2 (STEAP2 metalloreductase): involved in, IDA PMID:12095985
- TBC1D2B (TBC1 domain family member 2B): involved in, IMP PMID:32623794
- TOM1 (target of myb1 membrane trafficking protein): involved in, NAS PMID:10329004
- TSC2 (TSC complex subunit 2): involved in, TAS PMID:9045618
- ZFYVE9 (zinc finger FYVE-type containing 9): involved in, NAS PMID:12809483

Genes annotated directly: involved in, IBA (40):
MYO1F EPS15L1 DENND1B MYO7B MYO15A ATP9A ATP9B RHOU NCKIPSD MYO5A MYO1G DENND1C MYO1D MYO5C REPS1 CDC42 MIB1 SH3GLB1 AP4B1 MYO1C EHD3 MYO1B RHOJ RAB20 SH3GL1
EHD2 REPS2 MYO1A DBNL RHOV AP3B2 MYO5B PPT1 MYO7A RHOQ PIK3C3 MYO19 MYO1H EHD4 SH3GLB2

Genes annotated directly: involved in, IEA; IBA (5):
BIN3 EQTN HIP1 HIP1R SH3GL3

Genes annotated directly: involved in, IEA (10):
CLTA STON2 RABEP2 FNBP1 STON1 SCAMP1 CLN3 VLDLR STAB1 NECAP1

Genes annotated directly: involved in, ISS (7):
- APP (amyloid beta precursor protein)
- DNM3 (dynamin 3)
- OCIAD1 (OCIA domain containing 1)
- OCIAD2 (OCIA domain containing 2)
- RINL (Ras and Rab interactor like)
- STAB2 (stabilin 2)
- SYP (synaptophysin)

Identifier: GO:0006897
Synonyms: endocytic import into cell; vesicle endocytosis
Parent terms: is a import into cell
Child terms with annotated genes: receptor-mediated endocytosis (170); pinocytosis (11); phagocytosis (130); ubiquitin-dependent endocytosis (6); caveolin-mediated endocytosis (5); presynaptic endocytosis (56); postsynaptic endocytosis (9)
